GO term: ammonium excretion
Species: Danio rerio
Database: Gene Ontology annotations
Description: The elimination of ammonium ions from an excretory cell.
Identifier: GO:0140734
Parent terms: is a excretion
Aspect: biological process
Evidence codes: IBA biological aspect of ancestor; IMP mutant phenotype

Genes annotated directly (1):
- slc71a1-1 (solute carrier family 71 member 1-1): acts upstream of or within, IMP PMID:36124551 | involved in, IBA
